Organism: Mus musculus
Source: miEAA, miRTarBase mature

microRNAs (20):
- mmu-miR-129-1-3p
- mmu-miR-129-2-3p
- mmu-miR-139-3p
- mmu-miR-1964-5p
- mmu-miR-28a-5p
- mmu-miR-343
- mmu-miR-3473b
- mmu-miR-3473c
- mmu-miR-466f-3p
- mmu-miR-466q
- mmu-miR-467f
- mmu-miR-490-5p
- mmu-miR-5114
- mmu-miR-532-3p
- mmu-miR-669c-3p
- mmu-miR-669d-5p
- mmu-miR-692
- mmu-miR-708-5p
- mmu-miR-7a-5p
- mmu-miR-7b-5p

microRNA set: Nav2
